GO term: peripheral nervous system development
Species: Bos taurus
Database: Gene Ontology annotations
Description: The process whose specific outcome is the progression of the peripheral nervous system over time, from its formation to the mature structure. The peripheral nervous system is one of the two major divisions of the nervous system. Nerves in the PNS connect the central nervous system (CNS) with sensory organs, other organs, muscles, blood vessels and glands.
Identifier: GO:0007422
Parent terms: is a system development; is a animal gross anatomical part developmental process; part of nervous system development
Child terms with annotated genes: Schwann cell differentiation (16); peripheral nervous system neuron differentiation (2)
Aspect: biological process
Evidence codes: IBA biological aspect of ancestor; IEA electronic annotation

Genes annotated directly (3):
- ALDH3A2 (aldehyde dehydrogenase 3 family member A2): involved in, IEA
- SOX10 (SRY-box transcription factor 10): involved in, IBA
- SOX8 (SRY-box transcription factor 8): involved in, IBA

Further genes annotated to more specific terms (18):
CNTNAP1, RAF1, GRB2, ARHGEF10, NTRK2, ERBB2, SIRT2, PI4KA, MYOC, POU4F1, HRAS, SOD1, ADGRG6, NCMAP, PRX, NDRG1, DAG1, MAPK3
